Posterior pharyngeal cleft
Homo sapiens, Human Phenotype Ontology gene annotations

Identifier: HP:0006783
Parent terms: is a Abnormality of the pharynx

Genes with this phenotype in their diseases (1):
- MID1 (midline 1): X-linked Opitz G/BBB syndrome (OMIM:300000)
